Organism: Homo sapiens
Source: Harmonizome
Gene-phenotype associations sourced from curated repositories, GWAS catalogues, animal models and the scientific literature

## Micropsia
Genes: ATXN7, CLN6, TSEN2, TSEN34, TSEN54, TTPA

## Shivering
Genes: CHRNA2

## Macropsia
Genes: ATXN7, CLN6, TSEN2, TSEN34, TSEN54, TTPA

## Ornithinuria
An increased concentration of ornithine in the urine. (Human Phenotype Ontology, HP_0003532)
Genes: SLC3A1, SLC7A7, SLC7A9

## Hyperlaxity
Genes: NCOR1

## Depigmented Fundus
Genes: GPR143

## Pointed Helix
Genes: RAF1

## Subfebrile
Genes: CRP

## Suicide
Genes: CTPS2, GRM1

## Hyperirritability
Genes: CAV3

## Lipiduria
Genes: GLA

## Growing Pains
Genes: IGF1

## Argininuria
A increased concentration of arginine in the urine. (Human Phenotype Ontology, HP_0003268)
Genes: SLC3A1, SLC7A7, SLC7A9

## Retching
Genes: SYMPK, TRPV1

## Chromosomal Translocation
Genes: ABCB1, CDKN2A

## Presbycusis
Genes: BDNF, CDH23, GJB2, SIRT3, SLC26A5, SOD2

## Serositis
Genes: TAP1

## Irregular Breathing
Genes: MECP2

## Posturing
Genes: PINK1

## Eclabion
A turning outward of the lip or lips, that is, eversion of the lips. (Human Phenotype Ontology, HP_0012472)
Genes: ABCA12, ABHD5, MAN1B1, NFIX, RIN2, TGM1

## Endocapillary Hypercellularity
Genes: ADAMTS13, CD68, MEST, RAPGEF5, REN

## Hyperocclusion
Genes: DMP1

## Temperament
Genes: NRXN1

## Rectocele
Genes: TST

## C8 Deficiency
Genes: C8A, C8B

## Orthostasis
Genes: ADM, AVP, GAL, MSX2, NPY

## Hydroxyprolinemia
An increased concentration of hydroxyproline in the blood. (Human Phenotype Ontology, HP_0003260)
Genes: PRODH2, TNFRSF11B

## Impaired Continence
Genes: ACSF3, ALDH18A1

## Drunk Driving
Genes: ADH1B, HCRTR1, NR3C2

## Amotivation
Genes: CD38, GYPA


Collection: DisGeNET Gene-Phenotype Associations
